Gene list: WAS
Species: Homo sapiens
Database: Harmonizome dataset Pathway Commons Protein-Protein Interactions
Description: Wiskott-Aldrich syndrome. The Wiskott-Aldrich syndrome (WAS) family of proteins share similar domain structure, and are involved in transduction of signals from receptors on the cell surface to the actin cytoskeleton. The presence of a number of different motifs suggests that they are regulated by a number of different stimuli, and interact with multiple proteins. Recent studies have demonstrated that these proteins, directly or indirectly, associate with the small GTPase, Cdc42, known to regulate formation of actin filaments, and the cytoskeletal organizing complex, Arp2/3. Wiskott-Aldrich syndrome is a rare, inherited, X-linked, recessive disease characterized by immune dysregulation and microthrombocytopenia, and is caused by mutations in the WAS gene. The WAS gene product is a cytoplasmic protein, expressed exclusively in hematopoietic cells, which show signalling and cytoskeletal abnormalities in WAS patients. A transcript variant arising as a result of alternative promoter usage, and containing a different 5' UTR sequence, has been described, however, its full-length nature is not known. [provided by RefSeq, Jul 2008] (NCBI Entrez Gene Database, 7454)
Link: http://www.ncbi.nlm.nih.gov/gene/7454
Set type: interacting protein
Association: protein-protein associations from low-throughput or high-throughput protein-protein interaction data
Measurement: association by data aggregation

Genes (124):
- ABI1 (abl interactor 1)
- ABI3 (ABI family member 3)
- ABL1 (ABL proto-oncogene 1, non-receptor tyrosine kinase)
- ACTC1 (actin alpha cardiac muscle 1)
- ACTR2 (actin related protein 2)
- ACTR3 (actin related protein 3)
- APBB1 (amyloid beta precursor protein binding family B member 1)
- ARHGAP1 (Rho GTPase activating protein 1)
- ARHGEF7 (Rho guanine nucleotide exchange factor 7)
- ARPC1B (actin related protein 2/3 complex subunit 1B)
- ARPC2 (actin related protein 2/3 complex subunit 2)
- ARPC3 (actin related protein 2/3 complex subunit 3)
- ARPC4 (actin related protein 2/3 complex subunit 4)
- ARPC5 (actin related protein 2/3 complex subunit 5)
- BAIAP2L1 (BAR/IMD domain containing adaptor protein 2 like 1)
- BTK (Bruton tyrosine kinase)
- C5AR1 (complement C5a receptor 1)
- CBL (Cbl proto-oncogene)
- CBLB (Cbl proto-oncogene B)
- CDC42 (cell division cycle 42)
- CIB1 (calcium and integrin binding 1)
- CRKL (CRK like proto-oncogene, adaptor protein)
- CSNK2A1 (casein kinase 2 alpha 1)
- CSNK2A2 (casein kinase 2 alpha 2)
- CSNK2B (casein kinase 2 beta)
- CTTN (cortactin)
- CYFIP2 (cytoplasmic FMR1 interacting protein 2)
- DIAPH1 (diaphanous related formin 1)
- DLG1 (discs large MAGUK scaffold protein 1)
- DNM2 (dynamin 2)
- DVL1 (dishevelled segment polarity protein 1)
- DVL2 (dishevelled segment polarity protein 2)
- DVL3 (dishevelled segment polarity protein 3)
- EGFR (epidermal growth factor receptor)
- ENAH (ENAH actin regulator)
- EVL (Enah/Vasp-like)
- FCHSD2 (FCH and double SH3 domains 2)
- FGR (FGR proto-oncogene, Src family tyrosine kinase)
- FNBP1 (formin binding protein 1)
- FYB1 (FYN binding protein 1)
- FYN (FYN proto-oncogene, Src family tyrosine kinase)
- GAS7 (growth arrest specific 7)
- GRAP2 (GRB2 related adaptor protein 2)
- GRB2 (growth factor receptor bound protein 2)
- HCK (HCK proto-oncogene, Src family tyrosine kinase)
- HCLS1 (hematopoietic cell-specific Lyn substrate 1)
- INPP5D (inositol polyphosphate-5-phosphatase D)
- INPP5J (inositol polyphosphate-5-phosphatase J)
- INPP5K (inositol polyphosphate-5-phosphatase K)
- INPPL1 (inositol polyphosphate phosphatase like 1)
- ITGA2B (integrin subunit alpha 2b)
- ITK (IL2 inducible T cell kinase)
- ITSN1 (intersectin 1)
- ITSN2 (intersectin 2)
- JMJD6 (jumonji domain containing 6, arginine demethylase and lysine hydroxylase)
- KDM4A (lysine demethylase 4A)
- KDM6B (lysine demethylase 6B)
- LAT (linker for activation of T cells)
- LCK (LCK proto-oncogene, Src family tyrosine kinase)
- LCP2 (lymphocyte cytosolic protein 2)
- LYN (LYN proto-oncogene, Src family tyrosine kinase)
- NCK1 (NCK adaptor protein 1)
- NCK2 (NCK adaptor protein 2)
- NCKAP1 (NCK associated protein 1)
- NCKIPSD (NCK interacting protein with SH3 domain)
- PACSIN1 (protein kinase C and casein kinase substrate in neurons 1)
- PACSIN2 (protein kinase C and casein kinase substrate in neurons 2)
- PACSIN3 (protein kinase C and casein kinase substrate in neurons 3)
- PIK3C2A (phosphatidylinositol-4-phosphate 3-kinase catalytic subunit type 2 alpha)
- PIK3C2B (phosphatidylinositol-4-phosphate 3-kinase catalytic subunit type 2 beta)
- PIK3C2G (phosphatidylinositol-4-phosphate 3-kinase catalytic subunit type 2 gamma)
- PIK3CA (phosphatidylinositol-4,5-bisphosphate 3-kinase catalytic subunit alpha)
- PIK3CB (phosphatidylinositol-4,5-bisphosphate 3-kinase catalytic subunit beta)
- PIK3CD (phosphatidylinositol-4,5-bisphosphate 3-kinase catalytic subunit delta)
- PIK3CG (phosphatidylinositol-4,5-bisphosphate 3-kinase catalytic subunit gamma)
- PIK3R1 (phosphoinositide-3-kinase regulatory subunit 1)
- PIK3R2 (phosphoinositide-3-kinase regulatory subunit 2)
- PIK3R3 (phosphoinositide-3-kinase regulatory subunit 3)
- PIK3R5 (phosphoinositide-3-kinase regulatory subunit 5)
- PIK3R6 (phosphoinositide-3-kinase regulatory subunit 6)
- PIP4K2A (phosphatidylinositol-5-phosphate 4-kinase type 2 alpha)
- PIP4K2B (phosphatidylinositol-5-phosphate 4-kinase type 2 beta)
- PIP5K1A (phosphatidylinositol-4-phosphate 5-kinase type 1 alpha)
- PIP5K1B (phosphatidylinositol-4-phosphate 5-kinase type 1 beta)
- PIP5K1C (phosphatidylinositol-4-phosphate 5-kinase type 1 gamma)
- PLCG1 (phospholipase C gamma 1)
- PRPF40A (pre-mRNA processing factor 40A)
- PSTPIP1 (proline-serine-threonine phosphatase interacting protein 1)
- PTEN (phosphatase and tensin homolog)
- PTK2 (protein tyrosine kinase 2)
- PTPN12 (protein tyrosine phosphatase non-receptor type 12)
- PTPN22 (protein tyrosine phosphatase non-receptor type 22)
- PTPRB (protein tyrosine phosphatase receptor type B)
- PTPRC (protein tyrosine phosphatase receptor type C)
- PTPRG (protein tyrosine phosphatase receptor type G)
- PTPRJ (protein tyrosine phosphatase receptor type J)
- PTPRO (protein tyrosine phosphatase receptor type O)
- PTPRZ1 (protein tyrosine phosphatase receptor type Z1)
- RAC1 (Rac family small GTPase 1)
- RAC2 (Rac family small GTPase 2)
- RAC3 (Rac family small GTPase 3)
- RBBP5 (RB binding protein 5, histone lysine methyltransferase complex subunit)
- RGS14 (regulator of G protein signaling 14)
- RHOJ (ras homolog family member J)
- RHOQ (ras homolog family member Q)
- ROBO4 (roundabout guidance receptor 4)
- RPS4X (ribosomal protein S4 X-linked)
- SNX33 (sorting nexin 33)
- SNX9 (sorting nexin 9)
- SRC (SRC proto-oncogene, non-receptor tyrosine kinase)
- SRGAP2 (SLIT-ROBO Rho GTPase activating protein 2)
- TCERG1 (transcription elongation regulator 1)
- TEC (tec protein tyrosine kinase)
- TNK2 (tyrosine kinase non receptor 2)
- TRIP10 (thyroid hormone receptor interactor 10)
- UBC (ubiquitin C)
- VASP (vasodilator stimulated phosphoprotein)
- VAV1 (vav guanine nucleotide exchange factor 1)
- WASF1 (WASP family member 1)
- WASF2 (WASP family member 2)
- WASL (WASP like actin nucleation promoting factor)
- WBP4 (WW domain binding protein 4)
- WIPF1 (WAS/WASL interacting protein family member 1)
- WIPF2 (WAS/WASL interacting protein family member 2)
